Set: HP_UNUSUAL_PERIODONTITIS
Species: Homo sapiens
Database: MSigDB 2026.2.Hs, Human Phenotype Ontology
Description: Unusual periodontitis
Exact source: HP:0020341

Members (7):
- C1R (complement C1r)
- C1S (complement C1s)
- CAT (catalase)
- CTSC (cathepsin C)
- CXCR4 (C-X-C motif chemokine receptor 4)
- SKOR2 (SKI family transcriptional corepressor 2)
- SLC35C1 (solute carrier family 35 member C1)
